MP_PREMATURE_INTRAMEMBRANOUS_BONE_OSSIFICATION
Mus musculus, MSigDB 2026.2.Mm, Mammalian Phenotype Ontology

early onset of bone formation in bones that form without a cartilaginous intermediate including the cranium and clavicle

Exact source: MP:0003418

Members (15):
Ahdc1, Axin2, Dusp6, Erf, Fgf9, Fgfr1, Fgfr2, Fgfr3, Frem1, Fuz, Gli3, Hdac4, Tgfbr1, Thrb, Twist1
